Organism: Homo sapiens
Source: Enrichr library Rare Diseases GeneRIF Gene Lists
Set type: genes associated with a disease
Resource: https://www.ncbi.nlm.nih.gov/gene/about-generif

Genes (108):
- TRIM21 (tripartite motif containing 21)
- PPBP (pro-platelet basic protein)
- CTLA4 (cytotoxic T-lymphocyte associated protein 4)
- LGALS3 (galectin 3)
- FAS (Fas cell surface death receptor)
- SAA2 (serum amyloid A2)
- CPB2 (carboxypeptidase B2)
- CYP3A4 (cytochrome P450 family 3 subfamily A member 4)
- TLR4 (toll like receptor 4)
- VEGFA (vascular endothelial growth factor A)
- MICA (MHC class I polypeptide-related sequence A)
- LMX1B (LIM homeobox transcription factor 1 beta)
- TNFRSF1A (TNF receptor superfamily member 1A)
- DDIT4 (DNA damage inducible transcript 4)
- TRIM5 (tripartite motif containing 5)
- NFKB1 (nuclear factor kappa B subunit 1)
- CYP27B1 (cytochrome P450 family 27 subfamily B member 1)
- PYDC1 (pyrin domain containing 1)
- KIR2DL1 (killer cell immunoglobulin like receptor, two Ig domains and long cytoplasmic tail 1)
- SIVA1 (SIVA1 apoptosis inducing factor)
- FASLG (Fas ligand)
- KIR2DL3 (killer cell immunoglobulin like receptor, two Ig domains and long cytoplasmic tail 3)
- KIR3DS1 (killer cell immunoglobulin like receptor, three Ig domains and short cytoplasmic tail 1)
- IL12A (interleukin 12A)
- ABCG5 (ATP binding cassette subfamily G member 5)
- SERPINE1 (serpin family E member 1)
- ABCC6 (ATP binding cassette subfamily C member 6)
- OTULIN (OTU deubiquitinase with linear linkage specificity)
- CCL3 (C-C motif chemokine ligand 3)
- THBD (thrombomodulin)
- KIR2DS4 (killer cell immunoglobulin like receptor, two Ig domains and short cytoplasmic tail 4 (gene/pseudogene))
- TLR2 (toll like receptor 2)
- VDR (vitamin D receptor)
- MIR4520-1 (microRNA 4520-1)
- MIR204 (microRNA 204)
- IL18 (interleukin 18)
- KIR3DL1 (killer cell immunoglobulin like receptor, three Ig domains and long cytoplasmic tail 1)
- IL4 (interleukin 4)
- FCGR1A (Fc gamma receptor Ia)
- IL1B (interleukin 1 beta)
- CASP8 (caspase 8)
- ACE (angiotensin I converting enzyme)
- XIAP (X-linked inhibitor of apoptosis)
- SAA1 (serum amyloid A1)
- C5AR1 (complement C5a receptor 1)
- IL1A (interleukin 1 alpha)
- KIR2DS2 (killer cell immunoglobulin like receptor, two Ig domains and short cytoplasmic tail 2)
- PSTPIP1 (proline-serine-threonine phosphatase interacting protein 1)
- IL1RN (interleukin 1 receptor antagonist)
- F5 (coagulation factor V)
- PON1 (paraoxonase 1)
- CASP1 (caspase 1)
- DEFB4A (defensin beta 4A)
- IL2 (interleukin 2)
- RELA (RELA proto-oncogene, NF-kB subunit)
- GPR32 (G protein-coupled receptor 32)
- KIR2DL5A (killer cell immunoglobulin like receptor, two Ig domains and long cytoplasmic tail 5A)
- MIR155 (microRNA 155)
- GPX1 (glutathione peroxidase 1)
- GHRL (ghrelin and obestatin prepropeptide)
- KIR3DL2 (killer cell immunoglobulin like receptor, three Ig domains and long cytoplasmic tail 2)
- KIR3DP1 (killer cell immunoglobulin like receptor, three Ig domains pseudogene 1)
- PYCARD (PYD and CARD domain containing)
- KIR2DL2 (killer cell immunoglobulin like receptor, two Ig domains and long cytoplasmic tail 2)
- PPP2CA (protein phosphatase 2 catalytic subunit alpha)
- MIF (macrophage migration inhibitory factor)
- KIR2DL4 (killer cell immunoglobulin like receptor, two Ig domains and long cytoplasmic tail 4)
- MAZ (MYC associated zinc finger protein)
- DEFA1 (defensin alpha 1)
- JAK2 (Janus kinase 2)
- IL6 (interleukin 6)
- ABCB1 (ATP binding cassette subfamily B member 1)
- MVK (mevalonate kinase)
- TNF (tumor necrosis factor)
- KIR2DS3 (killer cell immunoglobulin like receptor, two Ig domains and short cytoplasmic tail 3)
- MAPK1 (mitogen-activated protein kinase 1)
- SEMA3A (semaphorin 3A)
- KIR3DL3 (killer cell immunoglobulin like receptor, three Ig domains and long cytoplasmic tail 3)
- CAMP (cathelicidin antimicrobial peptide)
- IFNG (interferon gamma)
- KIR2DS5 (killer cell immunoglobulin like receptor, two Ig domains and short cytoplasmic tail 5)
- NLRP12 (NLR family pyrin domain containing 12)
- HLA-DRB1 (major histocompatibility complex, class II, DR beta 1)
- CD14 (CD14 molecule)
- C5AR2 (complement C5a receptor 2)
- S100A12 (S100 calcium binding protein A12)
- DEFB1 (defensin beta 1)
- AGT (angiotensinogen)
- F2 (coagulation factor II, thrombin)
- ADA2 (adenosine deaminase 2)
- MEFV (MEFV innate immunity regulator, pyrin)
- CXCL8 (C-X-C motif chemokine ligand 8)
- STING1 (stimulator of interferon response cGAMP interactor 1)
- MTHFR (methylenetetrahydrofolate reductase)
- KIR2DP1 (killer cell immunoglobulin like receptor, two Ig domains pseudogene 1)
- HLA-B (major histocompatibility complex, class I, B)
- ADA (adenosine deaminase)
- HLA-DQB1 (major histocompatibility complex, class II, DQ beta 1)
- AHSG (alpha 2-HS glycoprotein)
- NLRP2 (NLR family pyrin domain containing 2)
- NLRP3 (NLR family pyrin domain containing 3)
- NOD2 (nucleotide binding oligomerization domain containing 2)
- TNFRSF11B (TNF receptor superfamily member 11b)
- PF4 (platelet factor 4)
- CHIT1 (chitinase 1)
- KIR2DS1 (killer cell immunoglobulin like receptor, two Ig domains and short cytoplasmic tail 1)
- LEP (leptin)
- CRP (C-reactive protein)

Gene set: Familial Mediterranean fever
